# quercetin 2,3-dioxygenase activity

Organism: Homo sapiens
Source: Gene Ontology annotations
Aspect: molecular function
Evidence codes: IBA biological aspect of ancestor; IDA direct assay; IEA electronic annotation; TAS traceable author statement

Catalysis of the reaction: H+ + O2 + quercetin = 2-(3,4-dihydroxybenzoyloxy)-4,6-dihydroxybenzoate + CO.

Genes annotated directly (1):
- PIR (pirin): enables, IDA PMID:15951572; TAS; IEA; IBA

Identifier: GO:0008127
Parent terms: is a oxidoreductase activity, acting on single donors with incorporation of molecular oxygen, incorporation of two atoms of oxygen
